Organism: Aspergillus nidulans FGSC A4
Source: Gene Ontology annotations
Aspect: molecular function
Evidence codes: IEA electronic annotation; ISS sequence or structural similarity

Genes annotated directly (1):
- rai1: enables, IEA; ISS

GO term: RNA NAD+-cap (NAD+-forming) hydrolase activity
Catalysis of the reaction: a 5'-end NAD+-phospho-ribonucleoside in mRNA + H2O = a 5'-end phospho-ribonucleoside in mRNA + H+ + NAD+.
Identifier: GO:0110152
Synonyms: RNA NAD-cap (NAD-forming) hydrolase activity
Parent terms: is a hydrolase activity, acting on acid anhydrides, in phosphorus-containing anhydrides; is a catalytic activity, acting on RNA
